Neuroaxonal Dystrophies
Homo sapiens, DisGeNET, all sources

UMLS: C0338473
Class: Disease or Syndrome

Score 0.3 or more (2):
NAGA, TECPR2

Score 0.1 to 0.3 (2):
- BORCS7 (BLOC-1 related complex subunit 7)
- PLA2G6 (phospholipase A2 group VI)

Score below 0.1, mostly text-mined (3):
- NPC1 (NPC intracellular cholesterol transporter 1)
- SNCA (synuclein alpha)
- ATG9A (autophagy related 9A)
